Sulf2
Mus musculus, miEAA, miRTarBase mature

microRNAs (2):
- mmu-miR-181a-5p
- mmu-miR-297a-5p
